NUBPL (Homo sapiens): relations recorded in curated interaction databases

NUBPL interacts with AARS2 (BioGRID) [PMID 34079125]; ACAD9 (BioGRID) [PMID 32877691]; ADAM7 (BioGRID) [PMID 33961781]; ALDH3B2 (BioGRID) [PMID 33961781]; ALPI (BioGRID) [PMID 33961781]; ATAD3A (IntAct) [PMID 22453275]; AUH (BioGRID) [PMID 32877691]; BCL2L14 (IntAct/BioGRID) [PMID 30833792]; BSG (BioGRID) [PMID 33961781]; CFTR (IntAct) [PMID 36012204]; CLEC16A (BioGRID) [PMID 36538041]; CLPP (BioGRID) [PMID 31056398, 32628020]; CS (BioGRID) [PMID 34079125]; CUL3 (BioGRID) [PMID 35563538]; CUL4A (BioGRID) [PMID 30945288]; CUL4B (BioGRID) [PMID 30945288]; DHCR24 (BioGRID) [PMID 33961781]; DNAJB11 (IntAct/BioGRID) [PMID 26186194, 28514442, 33961781]; EXD2 (BioGRID) [PMID 32877691]; GFM1 (BioGRID) [PMID 32877691]; GML (BioGRID) [PMID 33961781]; GPR45 (BioGRID) [PMID 33961781]; GZMH (BioGRID) [PMID 33961781]; HERC5 (BioGRID) [PMID 34147029]; HSCB (IntAct/BioGRID) [PMID 28380382].
NUBPL interacts with IL12RB1 (BioGRID) [PMID 33961781]; KDM8 (IntAct/BioGRID) [PMID 32296183]; KLK5 (BioGRID) [PMID 33961781]; KRAS (BioGRID) [PMID 30639242]; LAMP3 (BioGRID) [PMID 33961781]; METTL17 (BioGRID) [PMID 32877691]; MICALL2 (BioGRID) [PMID 36307841]; MRRF (BioGRID) [PMID 32877691]; MTG2 (BioGRID) [PMID 32877691]; MTIF2 (BioGRID) [PMID 32877691]; MTNAP1 (BioGRID) [PMID 32877691]; MTRES1 (BioGRID) [PMID 32877691]; MTUS2 (IntAct/BioGRID) [PMID 24722188]; NAAA (BioGRID) [PMID 33961781]; NUBP2 (IntAct/BioGRID) [PMID 32296183]; PHB1 (BioGRID) [PMID 27025967]; PMPCA (BioGRID) [PMID 32877691]; PMPCB (BioGRID) [PMID 32877691]; PPP1CA (IntAct) [PMID 25593058]; RAF1 (BioGRID) [PMID 36244648]; RAMP3 (BioGRID) [PMID 33961781]; RNF2 (BioGRID) [PMID 24457600]; RPS27 (BioGRID) [PMID 33961781]; SDF2 (BioGRID) [PMID 33961781]; SDF2L1 (BioGRID) [PMID 33961781].
NUBPL interacts with SNX21 (BioGRID) [PMID 33961781]; SP100 (BioGRID) [PMID 31753913]; SPCS3 (BioGRID) [PMID 33961781]; TAF1 (BioGRID) [PMID 31753913]; TBRG4 (BioGRID) [PMID 32877691]; TMEM25 (BioGRID) [PMID 33961781]; TMEM9 (BioGRID) [PMID 33961781]; TNFRSF10A (IntAct/BioGRID) [PMID 30833792]; TOP3B (BioGRID) [PMID 35748872]; TRUB2 (BioGRID) [PMID 32877691]; TSFM (BioGRID) [PMID 32877691]; UFD1 (BioGRID) [PMID 26389662]; UQCRFS1 (BioGRID) [PMID 33961781]; VSIG4 (BioGRID) [PMID 33961781]; ZRANB1 (BioGRID) [PMID 35944360].